GO term: phosphatidate phosphatase activity
Species: Danio rerio
Database: Gene Ontology annotations
Description: Catalysis of the reaction: a 1,2-diacylglycerol 3-phosphate + H2O = a 1,2-diacyl-sn-glycerol + phosphate.
Identifier: GO:0008195
Synonyms: phosphatidate phosphohydrolase activity
Parent terms: is a lipid phosphatase activity
Aspect: molecular function
Evidence codes: IBA biological aspect of ancestor; IEA electronic annotation

Genes annotated directly (3):
- lpin2 (lipin 2): enables, IEA; IBA
- lpin1b (lipin 1b): enables, IEA; IBA
- plpp3 (phospholipid phosphatase 3): enables, IEA; IBA

Genes annotated directly: enables, IEA (7):
plpp5, plpp1a, plpp6, plpp2b, zgc:123305, lpin1a, plpp2a

Genes annotated directly: enables, IBA (9):
plpp1b, plpp4, plppr1, plppr2b, plppr3a, plppr3b, plppr4a, plppr4b, plppr5a
